# perianth development

Organism: Arabidopsis thaliana
Source: Gene Ontology annotations
Aspect: biological process
Evidence codes: IMP mutant phenotype

The process whose specific outcome is the progression of the perianth over time, from its formation to the mature structure. The perianth is a collective phyllome structure composed of two or more petals, sepals, or tepals.

Genes annotated directly (1):
- PTL (Duplicated homeodomain-like superfamily protein): acts upstream of or within, IMP PMID:22507233

Identifier: GO:0090428
Parent terms: is a floral whorl development
